Transcription factor: HSF1 (heat shock transcription factor 1)
Organism: Homo sapiens
Source: ChEA3, ReMap ChIP-seq library
Content: genes near the strongest ChIP-seq peaks of the factor, merged over experiments

Putative targets (1453):
MT-ND3 MT-TG MT-TR MT-ND4L MT-ND4 MT-CO3 MT-ATP6 MT-ATP8 MT-TK MT-CO2 MT-TH MT-TD MT-TS1 MT-TS2 MT-TL2 MT-ND5 MT-CO1 MT-TY MT-TC MT-TN MT-TA MT-TW MT-ND2 MT-TM MT-TQ
MT-TI MT-ND1 MT-TL1 MT-ND6 MT-TE MT-CYB MT-RNR2 MT-TV MT-TT MT-TP MT-RNR1 MT-TF HSPB1 UBC MIR5188 MALAT1 HSP90AB1 TECR MIR4647 RNU6-927P RNU6-2 TMEM259 SLC35B2 CNN2 MIR639
DNAJB1 NEAT1 GRIN3B MIR4258 CKS1B SHC1 JSRP1 OAZ1 MIR3188 FLAD1 JUND LENEP TPD52L2 SCYL1 ABHD16B LINC00304 NOTCH1 NALT1 MIR4674 DBP LSM4 LINC02138 RHOT2 NFKBIE MKNK2
CA11 ZBTB7B RHBDL1 STUB1 PTOV1-AS2 MIR4749 CDH15 PTOV1-AS1 PEAK3 PYGO2 JMJD8 ABCA7 IRF4 PTOV1 RPL18 SPHK2 WDR18 TBC1D17 WDR24 PNKP AKT1S1 MIR4673 GIPC1 ZNF213-AS1 DPP9
WDR90 IQCN ZMYND8 NDUFS7 MIR4321 ZNF213 MIR4669 TMEM151B LINC00324 CCDC187 MIR612 DEDD2 BAD ZNF526 GPR137 DNAJB2 AMH ALDH3B1 SACK1E LINGO3 BTBD2 TUBA4A MIR4316 FBXL16 NANOS3
ZFAND2A WBP2 KCNK4 C20orf181 MIR181C GPSM1 MIR6883 MIR181D PBXIP1 CATSPERZ NDUFS8 ESRRA MIR4750 RN7SL513P U2AF2 MCRIP2 TRMT112 PRDX5 SLCO4A1 METTL26 ADAT3 SCAMP4 MIR7113 TUBB4B TCF25
CCDC106 KCTD11 MIR4284 UNC13D BICDL3P FUT5 ENGASE TMEM95 ANKRD13D RHBDF2 PLCB3 RPS6KB2 MIR4530 ABHD11 ZFP36 ZBTB7A MIR4691 SLC34A3 METRN APBA3 CIMIP2A RN7SL265P UNC93B1 PLEKHG2 HEXD
OGFOD3 ACAP1 RPS21 POLRMT RNU7-1 LINC01451 RNF224 RTEL1-TNFRSF6B MRPL54 C12orf57 STPG3 BCL2L12 STX1A AURKB OGFOD2 STPG3-AS1 ARID3A CYSRT1 DNLZ IRF3 INTS1 PPP1CA RTEL1 MTSS2 SCAF1
NELFB STMN3 MIR6775 RPS6KB2-AS1 CBFA2T3 INF2 CDK3 NOXO1 GFER ARL6IP4 ZNF217 NEURL4 RNF208 PTPN6 ZNF581 PIEZO1 FGF22 PPP1R14B ZNF580 FASN TBL3 STIP1 ABCB9 ANTKMT PRCD
PTPRCAP KISS1R PER1 CARNS1 GSK3A BUD23 RRAS DNAJC30 MIR6881 GNA15 PGAM5 SCARB1 HEXD-IT1 LINC00963 HES7 LINC02255 LINC02870 RNF126 MIR4710 LINC00322 SYNGR3 EIF1AD TRIM47 MIR6886 BANF1
SERTAD1 CABLES2 GRK2 AGAP3 TMUB1 TBC1D10C SPACA4 HAGHL CCDC78 FASTK IZUMO4 RN7SL752P YWHAG CACNA1H R3HDM4 GNG13 MOB3A WFIKKN1 SGCA FKBP2 NDOR1 TMEM203 RNF151 CSNK1G2 CARD9
FOSB ALOXE3 RPUSD1 PRR25 ABHD17A CHTF18 ZNF598 NPW CDK5 TPRN SLC4A2 MAFK MIR657 PLEKHJ1 CRTC2 CORO1B ZFPM1 TOR4A MIR6737 FTL MIR6848 LINC00482 MYRF NTSR1 TCIRG1
HEXIM1 RN7SL219P SNORA78 EPN1 SNHG9 ERCC1 MIR4740 MSLNL RPS2 TMPRSS9 NOP53 RAX2 LINC02692 PTGDS MIR3065 MIR153-1 POLR2L TSPAN4 NAT14 HSPH1 SF3A2 SLC38A10 MIR6088 LCNL1 OCEL1
ARHGEF16 ZNHIT1 CELSR1 RNU6-1238P SNORD3J IGHV1OR21-1 ZNF628 LINC01547 SLX9 GAMT CD151 MIR6789 DUS1L CREB3L4 TIMM13 UBB PLOD3 LRCH4 BAHCC1 SSNA1 ASIC3 VAMP2 ANAPC2 PRMT1 DGAT1
FRMD8 NXPH4 SSC5D ZNF837 USE1 NHERF2 RPS5 METTL27 MIR4754 RIN1 DPP9-AS1 LINC01730 RHOF CIAO3 FBXO24 CRAT ADSS1 SLC39A1 FSTL3 HEXIM2 TRPT1 NUDT22 NHLRC4 PIGQ DNAJC4
LGALS1 SNORA64 PTPA LINC00659 BAIAP2 LINC01089 LINC00899 BAIAP2-DT KLF16 PAXX VPS37D TMEM270 ABCB8 ITGB2 LDLR SETD1B CDT1 LINC01342 FUT3 BGN HAUS7 SNORA10 VEGFB MICALL2 SLC29A1
LGALS3BP ZNF784 AKT1 ATN1 SNORD23 PSMG3-AS1 PLOD1 TSC2 CD248 SIRT7 MAFG MILIP NTHL1 TNNI2 PLXND1 PRX MIR1227 LCN12 CRACR2B ZBTB42 LINC00686 ISYNA1 RN7SL385P PGPEP1 FERMT3
MIR3164 MIR5189 ATG9B PSMG3 MIR662 KIAA2013 JAG2 OXLD1 RXRA CCDC137 CHLSN GALNS ERF PPP1R9B PWWP2B TRAPPC2L TMEM184A SSH3 CLIC3 HMOX1 ZBTB46 LAMA5 NUDT14 GPS2 ACTB
LSP1 MIR7108 BRICD5 PABPN1L BRMS1 DOT1L REXO1 PIP5K1C PPP6R1 AP3D1 PGP ATP2B3 RBBP8NL MIR5093 GPR146 RNA5SP379 RNU7-103P MLST8 PAQR4 AANAT JMJD6 MIR6800 CABP4 EVPL SCRT1
METTL23 PDE6G VPS28 EXD3 NOXA1 MIR4513 UBE2O CCDC88B C8G GPR152 TCEA2 SOX18 TJP3 SLC26A11 PDXP PCOLCE APRT FBXW5 ZFP41 PNPLA2 TRIM7 TCF3 IGFLR1 PCYT2 SERPINH1
HGS ARL16 NRARP NOP53-AS1 PSENEN U2AF1L4 MIR6786 MIR6893 MSLN DAZAP1 KREMEN2 EEF1G RN7SL155P MED29 ZNF469 B4GAT1 BORCS6 EHBP1L1 FAM89B ASIC4 ARHGAP45 SELENOW PAF1 TONSL TMEM105
TONSL-AS1 PRKD2 RNF225 SAP25 MIR7155 CST6 TMEM250 DENND4B ZNRD2 ITGB2-AS1 ZNRD2-DT SGSH MIR5684 MEX3D LIN37 NOL12 AP5Z1 MRGBP SKI PCOLCE-AS1 E4F1 LINC02324 SNORA52 NDUFB10 SLC25A45
PLCD3 RN7SL472P MACROD1 PIDD1 GET4 RPLP2 CDC25B MIR1228 HNRNPF CENPB RN7SL477P PPM1N EHD2 RNU7-14P NUDT1 MRM2 PRR35 SLCO4A1-AS1 MIR23A SHH NTN5 PMVK FAAP20 MIR27A FIBP
AURKAIP1 CHMP2A ACBD4 MIR6807 MIR24-2 TRIM28 MIR339 AP1S1 JUNB CASKIN1 TMEM198 FAM174C RN7SL525P CHPF CCDC85B LINC02280 EHD1 TNFRSF6B CYP2W1 ARHGEF1 TPI1 MRPL12 TNFRSF4 NPB PHPT1
MOGAT3 MIR200CHG RNU5E-4P MIR4298 MAMDC4 GPER1 SAMD11 CIRBP-AS1 RAB40C PFAS SNAPC4 ZNF205 RN7SL473P MIR192 MRPL28 LTBP4 EDF1 MIR194-2 ANO8 UBE2I SNORD118 GTPBP3 FKBP4 DVL2 LINC01775
GLI4 EFNA2 MIR6747 PARD6B BAIAP3 DNAJC5 COX19 LRRC23 CTC1 MIR4479 CTU2 RNF166 MIR194-2HG LMAN1L CCDC154 LTBP3 MIR324 MIR200C COL18A1-AS1 RN7SL600P RNU5E-1 CRIP2 LMNB2 MAP3K11 CPSF1
MIR4653 PCNX3 MIR6803 CYBC1 MIAT NR2F6 RPL3L TNFRSF18 IL2RB USP5 UBE2M CDCA3 CRIP1 SHMT2 DUSP1 TMEM210 MGAT3 MZF1-AS1 GATA5 CSNK1G2-AS1 BORCS8 TACC3 TMEM129 MCOLN1 LINC01962
RFXANK ENO2 BORCS8-MEF2B MIR200B MIR141 TRIM65 CTSW CTSZ GADD45B AJM1 FGFR3 PHF23 SLC39A4 CIC ZBTB45 DLG4 TRAF2 MIR5088 HSF1 CSK SERPINE1 BAX ODAD3 ZFTRAF1 PRKCSH
AP5S1 MIR200A KIFC2 BOP1 PRR34-AS1 TNRC18 IPO4 TMEM107 TEDC1 MIRLET7BHG ISOC2 LINC02560 BCAS4 LRRC26 KLHL26 SLC9A3-AS1 MIR429 UQCC4 POU2F2 ABHD8 PRR34 MAD1L1 MIR3132 SSBP4 SURF4
FGFRL1 COPS7A PKMYT1 DDA1 MHENCR MISP MIR3621 ENTPD8 GYS1 STKLD1 UCKL1 CIRBP GMEB2 RUVBL2 DUSP2 CLU MYMX VGF OGFR RANBP3 LINC01270 DNASE1L2 DMWD MIR4722 MXRA8
IER5L FADD LINC01836 PYCR1 ANO1-AS1 MIR6750 SDF4 MIR6836 UCKL1-AS1 CRLF1 WNT7B TMEM59L SURF1 ADAMTSL4-AS1 B3GALT6 SURF2 PRSS57 HSPA6 SERTAD3 MYDGF SPEF1 MIR3186 ALDOA MIR6753 LINC01629
TRIM41 OGFR-AS1 CCDC9 MIR6763 ACADVL MIR4638 NR2C2AP MPND GABARAP PIK3R2 AHNAK BMP7-AS1 ZNF584 MIR133A2 ZNF358 MIR589 DNAJB6 HSPB6 SYT8 PROSER3 RFNG RELT SLC25A10 NAT16 CRYBA4
ADCY7 KCNK7 MINCR TTLL10 C1QTNF8 ARRDC2 ZNF487 SLC25A22 EXOC7 EFEMP2 MIDN DDIT4 SH3BP1 GPIHBP1 B3GNT7 STAP2 FOSL1 GPS1 KMT2B ATP5F1D HSPB9 DOK7 KAT2A PDXK RNA5SP473
SLC19A1 SNAI3 TSR3 TPP1 GNPTG UNKL AP4M1 SIVA1 MIR6802 RTN2 SLC7A5 FUT6 MCM7 TLCD3B MRPS34 EME2 PANO1 HSPBP1 ZNF497 FLT3LG NFKBID CSKMT SNORA57 HCST C11orf98
TREX2 PRKCZ-AS1 PPP4C TMEM134 PNPLA6 VRK3 NOC2L LINC02288 DDIT4-AS1 MBD3 NACC1 TRMT1 CLDN15 ZNF473 LINC01816 NME3 CLCN7 MIR6843 SPSB2 TM9SF1 LINC02361 SECTM1 HSPE1 PLXNA1 NES
GFOD3P MYADML2 FSCN1 PPM1F SLC26A1 ZNF696 MIR1-1 MYO7A MIR320E NUBP2 NAB2 RPS16 PMPCA ASTL COL18A1-AS2 ENTR1 INTS5 DVL1 ALYREF BRSK1 MXRA7 TPGS1 HSPE1-MOB4 CRMA CLCF1
FBXL15 MIR1-1HG TUBB1 RHBDD3 TELO2 CD79A DCXR HCN2 PLK5 PPP1R13L MEGF6 SUPT5H CBARP POLR1G RNU6-1223P EWSR1 FBXW9 AAAS NPTX1 TTLL10-AS1 POLD2 RPL13A MIR106B UQCC3 KLHL17
MIR93 RNA5SP230 C1QTNF6 MIR25 LINC01679 NDUFA11 DYNLT4 LINC02908 SLBP SLC52A2 UVSSA PRR19 RBM23 NPLOC4 FBXL18 WDR38 RANGAP1 MIR6749 SNORD32A MIR7114 PRMT5-AS1 MADCAM1 JTB MIR551A MIR4649
ANAPC11 PSD LYL1 SQSTM1 SNORD33 SLC2A6 MGAT4B SSTR5 SSTR5-AS1 RPS15 PTX4 CCDC27 SNORD34 ABCA2 FBRSL1 DHPS NOTUM FOXH1 BTBD19 MIR4690 SNORD35A ADAP1 CATSPERQ MIR6849 UQCR11
NEMP1 TEX19 MIR1250 ZNF865 JPH4 TUBA4B PLK3 MIR1234 LBHD1 COL18A1 GREP1 PPFIA3 SP7 HSD17B14 MIR6829 SNORD36C RN7SL499P PFKL HOMER3-AS1 C19orf73 CCT6A VMAC TBX2 HOMER3 FAAP100
IDUA DMPK PSPH C20orf204 GPC1 DGKQ SNORD36A PAFAH1B3 CCT5 TSSC4 ATPSCKMT GMPPA AXIN1 SIPA1 SNORD36B MCL1 CRYBB1 EGFL7 SCARNA12 RPS11 TMEM204 TGM2 NARF AP1G2 RAC3
NOS3 TAF10 GANAB TTLL12 SNORA22B PPP1R16A MOSPD3 LINC00311 SIGIRR SNORD24 C1orf159 IRF2BPL MIR4292 TNNI3 MIR4257 HRC COPS6 SNORA15 SUMF2 SLC27A5 NAA38 ALDH4A1 PPP1R35 SNORD35B FLNC-AS1
ATP6V1F FUT7 APC2 SNAI3-AS1 ACOT7 GNB3 VESTAR F2RL3 MVD FAM50A FLYWCH1 FIZ1 CHMP6 CHD3 SAMD14 LINC00163 AEBP1 DOHH TCF20 PTGER1 RPL7A AGBL5-IT1 SLC6A18 ZNF747 PTMS
MIR3616 MED22 MIR149 DOC2A LINC00165 DDX49 FIMP1 AGBL5-AS1 COPE LFNG OMP FZR1 ADAMTSL5 ZNF512B TYROBP MIR4692 MIR6858 EIF5A GNA11 ELL HES3 MIR4648 ELP5 CDC42BPG SEMA3B-AS1
MAF1 SMIM24 SEMA3B PRDX2 ZNF524 FGF11 CHRNB1 MIR1181 LINC00887 OSBPL2 RRP1 GRAMD4 MIR1229 MIR6815 ZGPAT UTS2R CPNE7 MAPK11 CANT1 MYO15B GADD45GIP1 CYP11A1 MIR6765 DNAAF3 MAPK12
ZDHHC8 CNPY4 RNU6-497P KCNIP3 TBX6 OST4 MRPL38 MIR150 CTDNEP1 MIR33B BEST2 MIR202 HDAC10 TAF6 COMMD1 MIR202HG MIR3074 ARFRP1 DAND5 CEND1 MIR6777 SNORA77B TMEM151A JRK SPACDR
CCT4 CCNL2 GDI1 MFNG PPP1R15A MAP2K7 KLHL30 CACFD1 PEX11G TPT1-AS1 TPT1 PXMP2 MUC1 CBX3 PCGF3 TMEM102 TNNT1 MORN1 RER1 MIR6804 SNHG7 TRIM46 C19orf53 RNU6-9 MIR647
DAPK3 KRTCAP2 MAP3K6 PELATON POLE ASPSCR1 PRR7-AS1 GNG7 FBXL6 MIR939 SSTR3 TRPM4 HNRNPA2B1 PALM GPR153 MED16 MIR27B CCDC188 FBXL14 NFAM1 RAD23A CENPX SHANK2-AS1 SNORA17A RN7SL356P
SH2B2 RNU6ATAC PLXNA3 MIR6808 ARAP1 PICSAR TUBGCP6 CFAP410 IER2 STX10 SYT5 AGTRAP MIR23B UBXN1 YIF1A ABHD14A-ACY1 RPL35 MIR92B PRR7 CFAP99 SHKBP1 LINC00316 NSMF PLEKHA4 ZFYVE28
SNORD41 CAMKK1 LINC01315 PCBP4 LRCOL1 MRPL18 LRRC45 ARPC5L SPEM2 SEC16A CYGB WDR97 STARD10 VENTX TCP1 SAMD1 TMEM86B IFI30 COL9A3 SPEM1 ADAMTSL4 PLEKHN1 C9orf163 PSCA MIR1914
SPSB3 JOSD2 LY6K BCL3 RNU6-993P C9orf50 MLF2 SNORA31 NUDT8 FKBP8 SHARPIN LAMA5-AS1 DPM2 SAXO5 DBN1 ZSWIM4 C19orf25 CALML6 MIR4472-1 SOX8 ZP3 KCNH2 MIR126 REC8 LINC00315
MIR3667HG NUDT18 FGF19 ICMT-DT VKORC1 MFSD11 ABHD14A MIR6872 TRMT2A LINC01271 TMEM52 KLHL25 VASP PRR36 ICMT LMF1 FN3KRP ACY1 ABHD14B TBX10 TGFBR3L SREBF1 PKP3 DHX58 P2RX1
PRSS53 PPP1R37 ADCK5 CSTB NTMT1 RAD9A SGTA TPRG1L ELN CFL1 RNU6-563P EMILIN1 VTRNA1-1 BABAM1 TSSK4 DENND3 KMT5C SPR GEMIN7-AS1 IGFALS ADAM8 LINC01979 ARF1 NOL4L-DT NCAN
SLC6A19 ECI1 CD7 LRP1 MAT2A CCDC117 RNY4P36 QSOX2 SPPL2B LSM7 MIR6868 C19orf67 MBP COL1A1 HIRIP3 LIN7B GIPC3 LRRC8E SS18L1 UTF1 TUT1 SRRT CYC1 MRPL34 CUEDC2
RN7SL70P MIR4489 RNA5SP468 MATK PSMA7 SLC39A13 MIR6813 RNA5SP463 PHB2 FLRT1 CYBA MIR636 RANBP1 SYTL1 CHTOP THOP1 PEX10 BCKDK NFKB2 LTO1 EMG1 AIP NPDC1 UBAC1 CERS1
ADM5 CIMAP1D TNFRSF1A CDC42EP4 MBLAC1 SNORD37 MIR6769A LTC4S REX1BD INO80E SNAPC2 MIR6515 MIR1290 CACYBP COX6B2 C1orf167 SNORD68 NPHP4 MIR4656 GDF1 RNU7-105P LINC01971 C1QTNF12 ZNF3 ZFHX2
IL40 WDR83OS GRIFIN MIR6875 CTBP1-AS MFSD12 HGFAC ZNF517 TBC1D24 TNK1 THTPA LINC01273 PEAR1 RNASEH2A PRSS27 RN7SL657P ZCWPW1 MCM5 BRAT1 MIR6880 NACC2 HRH3 RN7SL391P TM7SF2 TRIP6
PCSK4 REEP6 NTN3 POR RPL13 MIR6816 ASPDH TRA2B SERINC4 GARIN5B SPON2 CATSPERH MRPL53 S100A13 VPS51 CALR MEPCE TSEN54 RN7SL619P HSBP1L1 HMG20B POLD1 SLC45A4 TUBGCP2 FCGRT
APTX CLUH MIR1909
